Organism: Mus musculus
Source: miEAA, miRTarBase mature

microRNAs (11):
mmu-miR-1192, mmu-miR-129-5p, mmu-miR-1897-5p, mmu-miR-329-3p, mmu-miR-331-5p, mmu-miR-362-3p, mmu-miR-409-5p, mmu-miR-466i-3p, mmu-miR-495-3p, mmu-miR-590-3p, mmu-miR-704

microRNA set: Zfp871
